Trichoderma asperellum CBS 433.97: curated Gene Ontology annotations
Source: UniProt-GOA
Evidence codes: ISS sequence or structural similarity

extracellular region (cellular component, GO:0005576)
- HFB2-7 (Class II hydrophobin 7): located in, ISS
- HFB2-3 (Class II hydrophobin 3): located in, ISS
- HFB2-6 (Class II hydrophobin 6): located in, ISS
- HFB2-4 (Class II hydrophobin 4): located in, ISS
- HFB2-5 (Class II hydrophobin 5): located in, ISS
- HFB2-2 (Class II hydrophobin 2): located in, ISS
- HFB2-8 (Class II hydrophobin 8): located in, ISS
- HFB2-1 (Class II hydrophobin 1): located in, ISS
